PLA2G2F (Homo sapiens): relations recorded in curated interaction databases

PLA2G2F interacts with NBL1 (IntAct/BioGRID) [PMID 32296183]; VENTX (IntAct/BioGRID) [PMID 32296183].